autoinflammatory syndrome with cytopenia, hyperzincemia, and hypercalprotectinemia
Rattus norvegicus, Alliance of Genome Resources disease annotations

A vitamin metabolic disorder characterized by recurrent infections, hepatosplenomegaly, anemia (unresponsive to iron supplementation) and chronic systemic inflammation in the presence of high plasma concentrations of zinc and calprotectin that has material basis in heterozygous mutation in the PSTPIP1 gene on chromosome 15q24.

Identifier: DOID:0061185
Synonyms: AICZC; hyperzincemia with functional zinc depletion; HZHC syndrome
Parent terms: is a vitamin metabolic disorder; is a autosomal dominant disease; is a Hyperzincemia and Hypercalprotectinemia
Evidence codes: IEA electronic annotation

Associated genes (1):
- Pstpip1 (proline-serine-threonine phosphatase-interacting protein 1): implicated via orthology, IEA based on PSTPIP1 (Hsa)
